microRNA set: RP11-322M19.1
Species: Homo sapiens
Database: miEAA, NPInter mature

microRNAs (1):
- hsa-miR-106a-3p
